ALDH4A1
Homo sapiens, miEAA, NPInter mature

microRNAs (18):
- hsa-miR-32-3p
- hsa-miR-605-5p
- hsa-miR-766-3p
- hsa-miR-4317
- hsa-miR-27a-3p
- hsa-miR-128-3p
- hsa-miR-802
- hsa-miR-4280
- hsa-miR-936
- hsa-miR-3681-3p
- hsa-miR-508-3p
- hsa-miR-363-3p
- hsa-miR-27b-3p
- hsa-miR-4303
- hsa-miR-216a-3p
- hsa-miR-512-3p
- hsa-miR-194-5p
- hsa-miR-367-3p
